# iron-sulfur cluster export from the mitochondrion

Organism: Canis lupus familiaris
Source: Gene Ontology annotations
Aspect: biological process
Evidence codes: IEA electronic annotation

The directed movement of iron sulfur clusters from inside the mitochondrion into the cytosol by crossing the inner mitochondrial membrane.

Genes annotated directly (1):
- ABCB7 (ATP binding cassette subfamily B member 7): involved in, IEA

Identifier: GO:0140466
Parent terms: is a iron-sulfur cluster transmembrane transport
